Gene group: MicroRNA MIR891 family (MIR891)
Species: Homo sapiens
Database: HGNC gene groups
Description: References: PMID:29330297.
Identifier: HGNC group 1798
Parent terms: subgroup of MicroRNAs (MIR)

Members (2):
- MIR891A (microRNA 891a)
- MIR891B (microRNA 891b)
